MAST4 (microtubule associated serine/threonine kinase family member 4)
Homo sapiens, KEA3, BioGRID 2021 library

Content: binding partners from BioGRID

Interacting proteins (3):
- BICD2 (BICD cargo adaptor 2)
- NINL (ninein like)
- SMAD1 (SMAD family member 1)
